# long-chain-alcohol oxidase activity

Organism: Sus scrofa
Source: Gene Ontology annotations
Aspect: molecular function
Evidence codes: IEA electronic annotation

Catalysis of the reaction: 2 long-chain alcohol + O2 = 2 long-chain aldehyde + 2 H2O.

Genes annotated directly (1):
- ALDH3A2 (aldehyde dehydrogenase 3 family member A2): enables, IEA

Identifier: GO:0046577
Synonyms: fatty alcohol oxidase activity; long-chain fatty alcohol oxidase activity
Parent terms: is a oxidoreductase activity, acting on the CH-OH group of donors, oxygen as acceptor
